Organism: Xenopus tropicalis
Source: Gene Ontology annotations
Aspect: molecular function
Evidence codes: IEA electronic annotation

Genes annotated directly (2):
- nmur1: enables, IEA
- nmur2: enables, IEA

GO term: neuromedin U receptor activity
Combining with neuromedin U to initiate a change in cell activity.
Identifier: GO:0001607
Synonyms: NMUR activity
Parent terms: is a neuropeptide receptor activity
